microRNA set: NR2F2
Species: Homo sapiens
Database: miEAA, miRTarBase mature

microRNAs (55):
- hsa-let-7f-2-3p
- hsa-miR-101-3p
- hsa-miR-1185-1-3p
- hsa-miR-1185-2-3p
- hsa-miR-128-3p
- hsa-miR-129-5p
- hsa-miR-144-3p
- hsa-miR-150-5p
- hsa-miR-203a-3p
- hsa-miR-2116-3p
- hsa-miR-216a-3p
- hsa-miR-27a-3p
- hsa-miR-27b-3p
- hsa-miR-302a-3p
- hsa-miR-302b-3p
- hsa-miR-302c-3p
- hsa-miR-302d-3p
- hsa-miR-302e
- hsa-miR-329-3p
- hsa-miR-362-3p
- hsa-miR-3681-3p
- hsa-miR-372-3p
- hsa-miR-373-3p
- hsa-miR-409-3p
- hsa-miR-4325
- hsa-miR-4645-3p
- hsa-miR-4684-3p
- hsa-miR-4709-5p
- hsa-miR-4713-5p
- hsa-miR-510-3p
- hsa-miR-513a-5p
- hsa-miR-5189-3p
- hsa-miR-519a-3p
- hsa-miR-519b-3p
- hsa-miR-519c-3p
- hsa-miR-520a-3p
- hsa-miR-520b-3p
- hsa-miR-520c-3p
- hsa-miR-520d-3p
- hsa-miR-520e-3p
- hsa-miR-532-3p
- hsa-miR-548ac
- hsa-miR-548bb-3p
- hsa-miR-548d-3p
- hsa-miR-548h-3p
- hsa-miR-548z
- hsa-miR-5680
- hsa-miR-582-5p
- hsa-miR-6749-3p
- hsa-miR-6793-3p
- hsa-miR-6818-3p
- hsa-miR-7703
- hsa-miR-8485
- hsa-miR-877-5p
- hsa-miR-935
